triglyceride biosynthetic process
Xenopus tropicalis, Gene Ontology annotations

The chemical reactions and pathways resulting in the formation of a triglyceride, any triester of glycerol.

Identifier: GO:0019432
Synonyms: triacylglycerol biosynthesis; triacylglycerol biosynthetic process; triglyceride anabolism; triglyceride biosynthesis; triglyceride formation; triglyceride synthesis
Parent terms: is a triglyceride metabolic process; is a acylglycerol biosynthetic process
Aspect: biological process
Evidence codes: IBA biological aspect of ancestor; IEA electronic annotation; ISS sequence or structural similarity

Genes annotated directly (2):
- dgat2 (diacylglycerol O-acyltransferase 2): acts upstream of or within, ISS; IEA | involved in, IBA
- dgat2l6 (diacylglycerol O-acyltransferase 2-like 6): acts upstream of or within, IEA

Genes annotated directly: acts upstream of or within, IEA | involved in, IBA (6):
- awat1 (acyl-CoA wax alcohol acyltransferase 1)
- dgat1 (diacylglycerol O-acyltransferase 1)
- mogat1 (monoacylglycerol O-acyltransferase 1)
- mogat2 (monoacylglycerol O-acyltransferase 2, gene 1)
- mogat2.2 (monoacylglycerol O-acyltransferase 2, gene 2)
- mogat3 (monoacylglycerol O-acyltransferase 3)

Genes annotated directly: involved in, IBA (5):
- gpam (glycerol-3-phosphate acyltransferase, mitochondrial)
- gpat2 (glycerol-3-phosphate acyltransferase 2, mitochondrial)
- lpin1 (lipin 1)
- lpin2 (lipin 2)
- lpin3 (lipin 3)
